# Atg8-family conjugating enzyme activity

Organism: Arabidopsis thaliana
Source: Gene Ontology annotations
Aspect: molecular function
Evidence codes: IBA biological aspect of ancestor

Isoenergetic transfer of an Atg8 family modifier from one protein to a phosphatidylethanolamine or phosphatidylserine on a membrane, via the reaction X-Atg8 + Y = Y-Atg8 + X.

Genes annotated directly (1):
- ATG3 (autophagy 3 (APG3)): enables, IBA

Identifier: GO:0141046
Synonyms: APG8 conjugating enzyme activity; Atg8-like conjugating activity
Parent terms: is a ubiquitin-like protein conjugating enzyme activity
